# AP-2 adaptor complex

Organism: Canis lupus familiaris
Source: Gene Ontology annotations
Aspect: cellular component
Evidence codes: IBA biological aspect of ancestor; IEA electronic annotation

A heterotetrameric AP-type membrane coat adaptor complex that consists of alpha, beta2, mu2 and sigma2 subunits, and links clathrin to the membrane surface of a vesicle, and the cargo receptors during receptor/clathrin mediated endocytosis. Vesicles with AP-2-containing coats are normally found primarily near the plasma membrane, on endocytic vesicles. In at least humans, the AP-2 complex can be heterogeneric due to the existence of multiple subunit isoforms encoded by different alpha genes (alphaA and alphaC).

Genes annotated directly (7):
- SLC18A3 (solute carrier family 18 member A3): part of, IBA; IEA
- STON1 (stonin 1): part of, IBA
- AP2A1 (adaptor related protein complex 2 subunit alpha 1): part of, IEA; IBA
- AP2A2 (adaptor related protein complex 2 subunit alpha 2): part of, IEA
- TBC1D5 (TBC1 domain family member 5): colocalizes with, IEA
- AP2M1 (adaptor related protein complex 2 subunit mu 1): part of, IBA; IEA
- AP2B1 (adaptor related protein complex 2 subunit beta 1): part of, IEA

Identifier: GO:0030122
Synonyms: HA2; HA2 clathrin adaptor
Parent terms: is a clathrin adaptor complex; is a plasma membrane protein complex; part of clathrin coat of endocytic vesicle; part of clathrin coat of coated pit
